# GO0045347 negative regulation of mhc class ii biosynthetic process

Organism: Mus musculus
Source: miEAA, miRWalk GO mature

microRNAs (9):
- mmu-miR-15a-5p
- mmu-miR-155-5p
- mmu-miR-324-3p
- mmu-miR-136-5p
- mmu-miR-126a-3p
- mmu-miR-9-5p
- mmu-miR-17-5p
- mmu-miR-126a-5p
- mmu-miR-223-3p
